# cardiofaciocutaneous syndrome

Organism: Xenopus laevis
Source: Alliance of Genome Resources disease annotations
Evidence codes: IEA electronic annotation

A RASopathy characterized by unusually sparse, brittle, curly hair, macrocephaly, a prominent forehead and bi-temporal narrowing, intellectual disability, failure to thrive, congenital heart defects, short stature and skin abnormalities, and has material basis in mutation in the BRAF, MAP2K1, MAP2kK2 and KRAS genes.

Associated genes (4):
- braf.L (B-Raf proto-oncogene, serine/threonine kinase L homeolog): implicated via orthology, IEA based on BRAF (Hsa)
- braf.S (B-Raf proto-oncogene, serine/threonine kinase S homeolog): implicated via orthology, IEA based on BRAF (Hsa)
- krasl.L (KRAS proto-oncogene, GTPase like L homeolog): implicated via orthology, IEA based on KRAS (Hsa)
- krasl.S (KRAS proto-oncogene, GTPase like S homeolog): implicated via orthology, IEA based on KRAS (Hsa)

Further genes annotated to more specific terms (2):
- map2k1.L (mitogen-activated protein kinase kinase 1 L homeolog)
- map2k1.S (mitogen-activated protein kinase kinase 1 S homeolog)

Identifier: DOID:0060233
Synonyms: cardio-facial-cutaneous syndrome; cardio-facio-cutaneous syndrome; CFCS; CFC syndrome
Parent terms: is a monogenic disease; is a RASopathy; is a congenital heart disease; is a ectodermal dysplasia; is a Failure to Thrive; is a Facies
Child terms with annotated genes: cardiofaciocutaneous syndrome 1 (2); cardiofaciocutaneous syndrome 2 (2); cardiofaciocutaneous syndrome 3 (2)
